Transcription factor: Gfi1 (growth factor independent 1 transcription repressor)
Species: Mus musculus
Database: DoRothEA, low-confidence levels D and E
Confidence scale: A (highest, curated) to E (lowest, predicted from motifs or co-expression)

Confidence E, negative mode of regulation (1070):
Prnp, Tcerg1l, Acad8, Sytl3, Mitd1, Crocc, Cdc42bpa, Cpxm2, Ifnab, Qtgal, Ksr1, Cep95, Dipk2b, Mterf2, Stmnd1, Coro7, Hepacam2, Mroh1, Grip1, Cdk11b, Wdr81, Ube4b, Itk, Scml4, Kcnmb2,
H2-Oa, P2ry10, Pde10a, Xylb, Gnb3, Mapk7, Cyp19a1, Ipcef1, Rsl24d1, Nr3c1, Slc2a12, Lipt2, Nr4a2, Cd70, Pld4, Chrdl2, Lama1, Ttc16, Supt20, Ctsw, Pirb, Fzd4, Serpinb6d, Dusp2, Pou2f2,
Acin1, Cdkn1a, Ssxb13, Tssk2, Tap1, Washc1, Nrxn1, Cst7, Klhl13, Jkamp, Cd209e, Zfp961, 2610028H24Rik, Mrtfb, Slamf6, Kcnn4, Cfap46, Map4k1, Uqcc1, Ano9, Ces5a, Pi15, Gpr101, Klk6, Ciart,
Usp12, Sit1, Klrb1c, Cdh4, Cd3e, Il11ra1, Cd3d, Ltbp4, Pla2g6, Capstert, Kng2, Aldh1a7, Cd1d1, Myc, Runx3, Tmem185b, Ifitm1, Tmed7, Kcna3, Hsh2d, Arid2, Plb1, Cfap206, Itpripl1, Ecm2,
Erc1, Pcbd1, Bloc1s3, Erf, Ahcyl2, Atxn7, Gria2, Capn3, Ccl5, Hnrnpu, Gkn1, Wnt6, Slc16a4, Dusp19, Ifna6, Ssh1, Mast4, Robo2, Parvb, Ift140, Rala, Ints2, Cd101, Ppie, Slc1a3,
Msl2, Cd96, Etfb, Spdye4a, Mzb1, Nr1i3, Wwc2, Klrb1b, Prl, Ifi208, Or11h6, Dock2, Krt18, Ugt1a7c, Pkn2, Btla, Dspp, Msr1, Nckap5, Stk35, Napb, Syt4, Snai3, Prf1, Spn,
Ibsp, Znrf4, Fam120b, Wdr11, St6galnac5, Rad54l2, Sack1c, Esrrb, Cd209a, Add1, Cd84, Wdfy4, Gzmc, Cxcr6, Tesmin, Tspan12, Gzmn, Zic3, Nox4, Tbxas1, Kcnip2, Snai2, Kifc3, Il2rb, Ap1g2,
Or4a47, Arhgap21, Fstl3, AA986860, Twist2, Ngef, Rpl23, Spock2, Ifna2, Serpinb6e, Ifna1, Ppp1r11, Nav2, Gpr15, Scml2, Ly6g5c, Ssxb9, Or5k16, Stxbp6, Haspin, Fmnl3, Gzmg, Ikzf3, Cdx2, Agap2,
Dock8, Cd300ld, Brd4, Tmem74bos, Cd37, Gmnc, Moap1, Acap1, Ndufa8, Scyl3, Arpp21, Pcdh8, Cd300ld5, Bhlhe22, Mtmr1, Itgae, Adgrf2, Eif3b, Zc3h12d, Rac2, Cldnd1, Evi2a, Cd48, Atoh8, Ddx5,
Cdkl5, Zfp575, Or10ad1b, Dlg5, Or2h1, Lyz3, Dcbld1, Prex2, Mast2, Myo19, Rab37, Trappc6a, Brca1, Def8, Ubr3, Amotl2, Defb43, Zbtb41, Hhatl, Tmed6, Ctnna2, Zfp800, Fcrl2, Pkm, Prss3,
Surf4, Trim26, Cuta, Dema1, Lrrc32, Fbp2, Pde4b, Ccdc25, Adam8, Fcmr, Trip12, Cep152, Dcxr, Ifitm6, Kcnk3, Brinp2, Gucy1b1, Hlcs, Card10, Dao, Krt84, Tbx21, Gzmb, Pi16, Cd7,
Rasl10a, Chp1, Osbpl3, Cxcr3, Pde7a, Lrrc34, Il7r, Acap3, Fam228b, Foxp3, C1qc, Zkscan3, Pfn2, Galnt13, Adam28, Klrb1, Dnajb5, Elfn1, Il16, Tmem33, Marco, Gpr171, Synpo2, Nr2c2ap, Tnfrsf13b,
Zfp831, Fkbp11, Rab39a, Caps2, Grid2ip, Ar, Nrep, Cttnbp2, Aco2, Stxbp1, Il12rb1, Pdcd1, Cd247, Klrb1a, Hoxa7, Skap2, Cs, Igfbp6, Gosr1, Lat, Mro, Edn1, Tmem71, Zfp169, Itgb7,
Tnfrsf13c, Gng2, Def6, Nell1, Themis, Gata4, Zswim3, Stap1, Gprin3, Wnt10b, Prss2, Npr1, Anp32a, Myb, Gzmk, Fbxo32, Klrd1, Disp2, Sez6l2, Mctp2, Sirpb1c, Or10a4, Ccdc82, Krt78, Rrbp1,
Gnai1, Ly9, Prkcq, Gpr176, Runx2, Pals1, Aoc3, Mbd6, Synrg, Lrriq1, Ttll3, Actg1, Rgs1, Tnfrsf18, Larp4, Sh2d1a, Ifi214, Met, Cux2, Ccdc191, Enpp3, Stat4, Nup210, Xpc, Dnajc21,
Kcnq3, Meis1, Ptpn22, Sytl1, Rasgef1c, Smad4, Sidt1, Aoah, Fcrl1, Lrat, Ssxb3, Slc9a2, Aldh6a1, Maff, Fat1, Cyba, Ssxb1, Rarres1, Exd1, Serpini2, Sfpq, Prr16, Sltm, Ndufv3, Aqp4,
Bcl2l11, Bin2, Sh3d19, Plcb2, Rab12, Carmil2, Tspan32, Bcor, Cimip1, Ssxa1, Usp10, Cpne5, Lck, Actrt2, Nipal4, Dpm1, Pirt, Lilra6, Ugt1a6b, Parvg, Slc25a42, Myh7, Sox1, Isg20, Stk17b,
Fryl, Tespa1, Ltk, Txk, Klhl1, Ssxb10, Cd5, Fbxo22, Grap2, Hmox2, Lrrc20, Celf2, Ifna4, Tcf25, Tmem237, Cideb, Ppy, Acsl1, Ccp110, Poll, Dad1, Arhgap45, Ptk2b, Pnoc, Amph,
Galr1, Cmtm3, Arel1, Ccdc88b, Ifitm2, Ccnjl, Kars1, Ssxb5, Sel1l3, Ptprc, Ptpn13, Slfn4, S100pbp, Dbndd1, Cdyl, Ifna15, Yipf3, Oip5, Tpm1, Rapgef4, Per1, Cenpw, Vav1, Ccl9, Mical1,
Pum2, Ikzf1, Racgap1, Ifna13, Rasal3, Dnmt1, Kif21b, Or10ad1c, Kcnab2, Emc6, Kcnn3, Top1, Sarm1, Kplce, Gpsm3, Dlg2, Coro1a, Slc30a3, Tas1r1, Dse, Clasp1, Uhrf1, Casp8, Timeless, Gzmm,
Art3, Arhgap9, Ccr2, Serpinb6c, Sh2d4b, Kng1, Aldh3b2, Trim68, Cacna2d1, Gfi1b, Kif1b, Pou2f3, Cd72, Klrb1f, Bbox1, Apobr, Mafb, Ms4a1, Cd209d, Pcdhgb1, Elmo1, Or6c70, Shc4, Il11ra2, Foxn4,
Ddx55, Mphosph9, Fcrl5, Lin52, Kctd17, Or10ad1, Gzmd, Chrm1, Dennd1c, Klrk1, Pbx1, Sirpb1b, Bltp1, Timm8b, Cd8b1, Nelfa, Sirpa, Slc44a5, Bank1, P4htm, Septin1, Tcf7, Slc11a1, Stk31, Psd4,
Fgd3, Rgs4, Dgka, S1pr1, Frmpd2, Map3k14, Evl, Ldha, Prss1, Impa2, Arf2, Fanca, Tnfrsf17, Col27a1, Ncapd2, Atp2a3, Lypd5, Gzmf, Rflna, Mrpl42, Derl3, Clp1, Sash1, Recql, Pira2,
Hkdc1, Cd209c, Phactr2, Ccr4, Ssxb6, Il18rap, Ezr, Dach2, Itsn1, Zbtb44, Etfbl, Ccl6, Tax1bp3, Bco2, Ifna16, Sh3pxd2a, Hydin, Tpsg1, Lingo2, Stard13, Zdhhc22, Cr2, Pms1, Tgif1, Or51i2,
Nkg7, Cd69, Dnajc9, Tedc1, H2-DMb1, Jakmip1, Jam3, Pask, Ctns, Mbd1, R3hcc1, Patl2, Trim2, Inpp4b, Hddc3, Fras1, Cd300lf, Slc71a2, Rmp64, Lbp, Plac8, Pik3cd, Cd300ld3, Smyd3, Samd3,
Plxnb1, Atp11c, Gpr160, Tmem156, Ccdc74a, Or2h2c, Nexn, Pbx4, Ccl12, Armcx2, Pou2af1, Gmip, Lag3, Slfn3, Rgs20, Fbln5, Cip2a, Rpl4, Dusp15, Pcdha12, Zfp385b, Hoxa6, Gls2, Ivns1abp, Vtn,
Asphd1, Arhgap22, Anxa1, Ccdc39, Cdh13, Tmcc2, Dsg3, Angpt2, Chdh, Tmc8, Tmc7, Spidr, Rrm1, Ccdc88c, Pcm1, Colgalt2, Cacna1i, Camk4, Cd27, Cntn6, Tbr1, Ppp2r2a, Slc27a5, Gzma, Hsd17b4,
Gtf3c4, Pim2, Vim, Ms4a5, Itga4, Runx1, Alkbh3, Nrg1, Etv6, Crabp2, Mlh1, Cd3g, Cracr2b, P2rx5, Ddit3, Ern1, Il2rg, Prpf19, Try10, Ifna9, Cd8a, Polg2, Ezh2, Phf8, Id2,
Hemk1, Kl, Ccr5, Nrros, Tigit, Apaf1, Med21, Cd1d2, Scaf11, Nop9, Jmjd1c, Tg, Brd2, Or2h1b, Nlrc5, Rab8a, Plpp7, B4galt7, Pdzrn3, Lrrc27, Igsf10, Klhl6, Fbxl17, Neb, Trim24,
AI467606, Plch2, Gsx2, Wdpcp, Cd40lg, Zfp92, Akap8l, Clec4g, Sh2d2a, Magi2, Zswim8, Sorbs2, Il17f, Btbd10, Snx14, Mapre3, Rasgrp1, Msh2, Dzip3, Ccser2, Zfp689, Tagap, Myt1, Gde1, Pik3r6,
Myo15a, Aen, Gcnt1, Serpina5, Anks3, Camsap2, Emc9, Mak, Myo1g, Eprs1, Sugp1, Col5a1, Eya2, Ccnb3, Tnfsf15, Mcoln2, Mnmip1, Serpinb6a, Lyg2, Lilra5, Sall2, Rtcb, Cd2, Crtam, Oit3,
Mpv17, Ifi213, Cd300ld4, Dcps, Gtf2h4, Acot6, Ranbp3, Lypla2, Il24, Zfyve28, Ctsg, Etfdh, Map2k6, Elane, Gapt, Ciz1, Septin10, Map2k5, Ank2, Eea1, Six3, Bbs7, Padi2, Sh3bp1, Egflam,
Arhgap30, Mdn1, Grm8, Actl10, Reps2, Gpr37l1, Crb1, Ugt1a6a, Apba2, Gdf11, Nutf2, Mobp, Nf1, Rassf3, Fem1c, Or7d9, Tbc1d32, Ubn1, Limd2, Slfn2, Trem1, Cytip, Inpp5d, Hdac3, Csl,
Atp8b4, Bace1, 9330159F19Rik, Cep126, Irag2, Maea, Patl1, Epb41l3, Exoc4, Fyb1, Syne1, Zeb1, Blmh, Fnip2, Otud5, Akna, Slfn1, Pstpip1, Aldh1a1, Qtrt2, Cyp27b1, Apmap, Rpl21, Csf2ra, Ifna7,
Blk, Ctla4, Matk, Ndufaf8, Rsph1, Card11, Epha3, Mtmr4, Prdm1, Ifitm3, Ctss, Nrxn3, Kcnk10, Zcchc8, Gps2, Slc2a10, Cplane2, Aplp2, Awat2, Fam107a, Adgrg5, Rhoh, Elac1, Mei1, Kdm4b,
Ccl4, Cd244a, Shpk, Nlrc3, Gata3, Nuggc, Taf1, Utrn, Tent5c, Pde4a, Or5k17, Vipr1, Thap1, Skap1, Sp100, Guf1, Ovol3, Pank1, Hmbox1, Cxcr4, Cryzl1, Epg5, Dcbld2, Pclo, Onecut1,
Traf3ip3, Med29, Tagap1, Dthd1, Sema3d, Zpbp, Ifna5, Cps1, H2-DMb2, Dmgdh, Tepsin, Aqp9, Cerkl, Ssxb2, Trpm6, Ubash3a, Aldh3b3, Pip5k1b, Mcm3ap, Pxmp4, Ttll7, Cd226, Zfp219, Try5, Cfap161,
Xpnpep1, Vps13d, Syndig1l, Uvrag, Ptpn7, Ift56, Ankrd44, Nutf2-ps1, Serpinb7, Tex11, Il9r, Nfrkb, Abca13, Itgal, Lax1, Mtrfr, Plce1, Arhgap4, Calhm3, Fcrl6, Gas7, Efcab5, Cd300ld2, Myo1c, Bckdk,
Tbc1d10c, Zap70, Ccl8, Spdye4b, Slc4a7, Clvs1, Ndufv2, Or6c217, Ubr4, Myo1f, Bcl11b, Ifna12, Nasp, Ptprk, A430005L14Rik, Tie1, Slamf1, Yipf7, Fank1, Zfp354b, Zfp462, Sirpb1a, Serpinb6b, Slc36a3, Coro2a,
Dcaf1, Col6a6, Pde4d, Gzme, Cep350, Cd28, Tmc6, Gpr55, Eomes, Zfp553, Bax, Fmnl1, Mtmr14, Sema6d, Zkscan4, Slamf7, Or7d10, Syk, Snd1, Nmral1, Gbp5, Cpne2, Pik3r5, Mgat1, H4f16,
Or52j3, Stard3, C1qtnf7, Pmpca, Ssxb8, Ifna11, Arhgap24, Jkampl, Zbp1, Or10z1, Runx1t1, Dock9, Parp8, Cd79a, N4bp2l2, Ace2, Mag, Vps39, Insc, Nicn1, Try4, Ankle2, Cep170, Npepps, Gmds,
Irf4, Tspyl1, Tlr3, Tigar, Fbxo2, Psmd14, Trmt44, Ap2m1, Ccl24, Ptgr3, Zcchc4, Or5k15, Ifitm7, Nedd4l, Wnt10a, Zbtb7c, Syde1, Bicdl1, Ywhaz, Pias4, Cd6, Cplane1, Poln, Ank3, Alkbh8,
Nkpd1, Fcho1, Clec12a, Or7d11, Emc2, Zfp217, Slc45a3, Phox2b, Sema4d, Jchain, Gpr173, Eif4g3, Slc6a2, Kcnk18, Wipi2, Sla2, Cd209b, Stk32c, Or2h2b, Ifna14
